Gene set: cell trailing edge
Species: Homo sapiens
Database: Harmonizome dataset COMPARTMENTS Curated Protein Localization Evidence Scores
Description: The area of a motile cell opposite to the direction of movement. (Gene Ontology, GO_0031254)
Set type: cellular component
Association: protein-cellular component associations by integrating evidence from manual literature curation
Measurement: association by literature curation

Genes (8):
- SCIMP (SLP adaptor and CSK interacting membrane protein)
- MYH9 (myosin heavy chain 9)
- PIP5K1C (phosphatidylinositol-4-phosphate 5-kinase type 1 gamma)
- PIP5K1B (phosphatidylinositol-4-phosphate 5-kinase type 1 beta)
- EZR (ezrin)
- ICAM2 (intercellular adhesion molecule 2)
- SPN (sialophorin)
- MSN (moesin)
